Transcription factor: SATB1 (SATB homeobox 1)
Species: Homo sapiens
Database: ChEA3 tissue library, urinary
Content: genes co-expressed with the factor in samples of this tissue

Co-expressed genes (300):
CD96, PRDM2, OR1J1, IKZF1, MARF1, CTD-2370N5.3, CXorf65, CTD-2017C7.3, GAPT, LYST, WIPF1, AC003989.3, PTPRC, TRAJ20, RP11-214K3.5, FCMR, TRBV7-9, RP11-813P10.1, SDCBPP1, RP11-571F15.2, TRAJ50, TRGV10, CNOT6L, RP4-738P11.4, RP11-812I20.2,
TRAJ36, H2AZP6, ALG3P1, RP11-667K14.8, TRBV25-1, TRAV22, RP11-3K24.3, RP11-417N10.5, ADGRE3, RP11-627K11.3, RP11-34E5.4, AC019206.1, RP11-397E7.1, KLRB1, RP3-425C14.6, GPR171, RASSF5, LGALS12, RP3-522P13.2, RP11-558F24.2, IGHV3-29, MTCO3P24, P2RY10, P2RY8, RPS16P5,
PGBD4P1, IGHV3-76, TRBVB, IGHV6-1, OR52P1, AC079199.2, LL22NC03-48A11.14, TRAT1, CD5, RP4-742C19.12, TRBV6-3, MTCO1P11, OR5A1, RP11-697H9.5, RP11-247I13.6, TRGV7, EP300, YWHAQP6, GS1-69O6.1, KCNA3, RP11-700E23.3, RP11-603B13.1, GLUD1P4, SFR1P1, RP11-155N3.4,
TRBV5-1, TRAV24, MCEMP1, NPBWR2, MTCO3P8, RP11-413E1.2, OR5AR1, PYHIN5P, CCR3, TRBV6-1, RP5-1174J21.2, HSPE1P28, OR52P2P, TRAV20, AC011742.3, IL2RG, BACH2, TRAV35, OR5B12, MMP8, RP11-116B19.2, HNRNPA1P29, RP11-44K6.5, RP5-1042K10.12, NDUFB4P10,
KLF3P1, AC103563.2, RPL5P31, GNLY, OR2G3, TRBV6-2, PGAM4P1, CRYZP1, PDSS1P1, RP11-548N1.1, OGFOD1P1, SHLD2P2, CD53, RP11-132E11.4, RP11-411G7.2, RP11-388E23.4, TRBV29OR9-2, UTS2, RP11-792A8.3, CACNG1, MXD1, QRSL1P3, ZNF863P, RPS2P24, MTND4LP11,
RP11-295P22.4, ACOD1, OR4A8, CPA3, RP1-281H8.3, TRAJ49, CLEC2D, STARP1, AC007790.4, CASKP1, TRAJ2, TIMM9P1, TRGV5P, ERN1, RP11-56H16.1, KRTAP8-1, RP11-720N19.1, RP11-224O19.4, RP11-465I4.3, RPL38P1, TRBJ2-7, IL7R, TRBV5-4, PRSS33, CDCA4P1,
RP11-212F11.1, TRAV12-3, AQP9, RP4-612B18.3, LIPN, POLHP1, DDI1, AC024937.2, TRGVB, CDC42SE2, CBLB, RP11-392A14.9, RP11-62J1.3, RP11-176H8.3, IGKV3D-7, RP11-893G17.4, LCP2, JAML, PRKCH, AC006116.13, DCAF4L2, RP11-163O19.16, RP11-71C5.2, KIR2DL4, AC128677.3,
GRAP2, DTHD1, RP11-481K16.2, PDE4B, MRPL53P1, IL18RAP, RP11-82K18.2, OR5B21, SAMD3, ARHGEF6, AC092580.2, RP11-572F4.1, BNIP3P13, TRAJ18, U51561.1, GPR141, RP11-640N20.5, RP11-56B16.2, KMT2E, OR56A4, ACTN4P2, CTC-287O8.1, MARK2P12, RP11-263K4.1, IL2RB,
KLKP1, RP11-286H14.1, RP11-249L21.2, OR51R1P, SLA, RPL31P56, TRAJ16, CTD-2010I16.1, TRAJ11, MTND4P1, CMA1, CLC, GZMB, DPEP3, MBOAT4, ITGAL, BNIP3P40, TRDJ3, SELL, NFATC2, TREML5P, OR5BB1P, BICRAL, ELF1, ATP6V1G1P6,
KLF3, MTND5P14, TRGV9, TRAJ21, SUMO4, RP11-60E8.2, HMGN1P10, AC069542.1, PIK3R5, YPEL5P2, PRF1, ATP5MFP6, SLC4A10, NCOA2, ZNF519P4, WFDC13, CHADL, SYNRG, ADGRG3, SELPLG, DDX11L16, LRRC10B, AC003989.4, CYCSP11, TRAV1-2,
XXBAC-B476C20.11, CYTIP, LCP1, NLRC4, RP11-454F8.2, TENT5C, TRAV9-2, OR52T1P, PHF12, TSPAN16, KLHL10, OR51V1, IGKV1-6, USF3, GAPDHP21, RAB11FIP1P1, CXCR6, ATXN7, CCR7, CBL, LLNLR-271C9.1, SETD2, RP11-470B22.1, RPS12P27, C1GALT1P3,
GPR68, STX11, IL16, AKNA, BCL2L11, TMIGD2, RP11-479I16.2, SUMO2P10, TRAJ35, TRBV6-5, VN1R83P, TET3, RP11-274B21.1, RP11-170L3.4, TRBV20-1, FBXO38, LIPF, RP11-390F4.2, GPR183, HIVEP1, ITGAX, IL2RA, RP11-616K22.1, TCP11L2, PRG4
